retinitis pigmentosa 90
Danio rerio, Alliance of Genome Resources disease annotations

A retinitis pigmentosa characterized by onset in the first decade of life of night blindness that has material basis in homozygous or compound heterozygous mutation in the IDH3A gene on chromosome 15q25.1.

Identifier: DOID:0112147
Synonyms: IDH3A-RELATED CONDITION; RP90
Parent terms: is a autosomal recessive disease; is a retinitis pigmentosa
Evidence codes: IEA electronic annotation

Associated genes (1):
- idh3a (isocitrate dehydrogenase (NAD(+)) 3 catalytic subunit alpha): implicated via orthology, IEA based on IDH3A (Hsa)
